Organism: Rattus norvegicus
Source: Gene Ontology annotations
Aspect: cellular component
Evidence codes: IEA electronic annotation; ISO sequence orthology

Genes annotated directly (4):
- Efemp2 (EGF-like fibulin extracellular matrix protein 2): located in, IEA; ISO
- Eln (elastin): located in, ISO
- Fbln1 (fibulin 1): located in, ISO
- Fbln5 (fibulin 5): located in, ISO

Genes annotated directly: located in, IEA (11):
Adamtsl4, Col18a1, Emilin1, Emilin2, Fbln2, Loxl3, Loxl4, Ltbp3, Ltbp4, Tgfbi, Thsd4

Further genes annotated to more specific terms (14):
- Col16a1 (collagen type XVI alpha 1 chain)
- Col6a1 (collagen type VI alpha 1 chain)
- Emilin3 (elastin microfibril interfacer 3)
- Fbn1 (fibrillin 1)
- Fbn2 (fibrillin 2)
- Hspg2 (heparan sulfate proteoglycan 2)
- Lama1 (laminin subunit alpha 1)
- Ltbp1 (latent transforming growth factor beta binding protein 1)
- Mfap1a (microfibrillar-associated protein 1A)
- Mfap2 (microfibril associated protein 2)
- Mfap4 (microfibril associated protein 4)
- Mfap5 (microfibril associated protein 5)
- Mmrn1 (multimerin 1)
- Ttc27 (tetratricopeptide repeat domain 27)

GO term: elastic fiber
An supramolecular fiber that consists of an insoluble core of polymerized tropoelastin monomers and a surrounding mantle of microfibrils. Elastic fibers provide elasticity and recoiling to tissues and organs, and maintain structural integrity against mechanical strain.
Identifier: GO:0071953
Synonyms: elastic fibre; elastin fiber
Parent terms: is a supramolecular fiber; part of non-collagenous component of interstitial matrix
Child terms with annotated genes: microfibril (14); EMILIN complex (3); multimerin complex (1)
